Organism: Saccharomyces cerevisiae S288C
Source: Saccharomyces Genome Database phenotype annotations

Genes whose perturbation gives this phenotype (81):
- ADE6 (phosphoribosylformylglycinamidine synthase): null, homozygous diploid, systematic mutation set PMID:23306636
- ALG12 (dolichyl-P-Man:Man(7)GlcNAc(2)-PP-dolichol alpha-1,6-mannosyltransferase): null, homozygous diploid, systematic mutation set PMID:23306636
- ALG3 (dolichyl-P-Man:Man(5)GlcNAc(2)-PP-dolichol alpha-1,3-mannosyltransferase): null, homozygous diploid, systematic mutation set PMID:23306636
- ALG5 (dolichyl-phosphate beta-glucosyltransferase): null, homozygous diploid, systematic mutation set PMID:23306636
- ALG6 (dolichyl-P-Glc:Man(9)GlcNAc(2)-PP-dolichol alpha-1,3-glucosyltransferase): null, homozygous diploid, systematic mutation set PMID:23306636
- ALG8 (dolichyl-P-Glc:Glc1Man(9)GlcNAc(2)-PP-dolichol alpha-1,3-glucosyltransferase): null, homozygous diploid, systematic mutation set PMID:23306636
- ALG9 (dolichyl-P-Man:Man(6)GlcNAc(2)-PP-dolichol alpha-1,2-mannosyltransferase): null, homozygous diploid, systematic mutation set PMID:23306636
- ANK1 (ankyrin repeat-containing protein ANK1): null, homozygous diploid, systematic mutation set PMID:23306636
- ASE1 (Ase1p): null, homozygous diploid, systematic mutation set PMID:23306636
- CAP1 (Cap1p): null, homozygous diploid, systematic mutation set PMID:23306636
- CDC42 (Rho family GTPase CDC42): conditional, classical genetics, permissive temperature (23°C), increased secretion of Scw4p at the zone of cell fusion (ZCF) in young prezygotes at both permissive PMID:41160431
- CLB4 (B-type cyclin CLB4): null, homozygous diploid, systematic mutation set PMID:23306636
- CSN9 (Csn9p): null, homozygous diploid, systematic mutation set PMID:23306636
- CWH41 (mannosyl-oligosaccharide glucosidase): null, homozygous diploid, systematic mutation set PMID:23306636
- DBP1 (putative DEAD-box ATP-dependent RNA helicase DBP1): overexpression, classical genetics, 2.7-fold increase in the activity of extracellular Bgl1p, as a proxy for increased protein secretion PMID:37100192
- DBP3 (RNA-dependent ATPase DBP3): overexpression, classical genetics, >30% increase in the activity of extracellular Bgl1p, as a proxy for increased protein secretion PMID:37100192
- DDI1 (Ddi1p): null, classical genetics PMID:21094643
- DFG5 (putative mannan endo-1,6-alpha-mannosidase): null, classical genetics, 167.0% increase in the activity of extracellular Bgl1p, as a proxy for increased protein secretion PMID:37100192
- DIE2 (dolichyl-P-Glc:Glc(2)Man(9)GlcNAc(2)-PP-dolichol alpha-1,2- glucosyltransferase): null, homozygous diploid, systematic mutation set PMID:23306636
- ERD1 (Erd1p): null, classical genetics, increased secretion of the ER luminal protein Kar2p due to a defect in intracellular retention of th PMID:36856724
- ETT1 (Ett1p): overexpression, classical genetics, 1.2-fold increase in the activity of extracellular Bgl1p, as a proxy for increased protein secretion PMID:37100192
- FLC1 (flavin adenine dinucleotide transporter): null, homozygous diploid, systematic mutation set PMID:23306636
- FYV5 (Fyv5p): null, classical genetics, 147.4% increase in the activity of extracellular Bgl1p, as a proxy for increased protein secretion PMID:37100192
- GAG1 (Gag1p): null, homozygous diploid, systematic mutation set PMID:23306636
- GDS1 (Gds1p): null, homozygous diploid, systematic mutation set PMID:23306636
- GET3 (guanine nucleotide exchange factor GET3): null, classical genetics, significant increase in the secretion of Pdi1p into the media relative to wt PMID:35839781
- GPA2 (guanine nucleotide-binding protein subunit alpha): null, homozygous diploid, systematic mutation set PMID:23306636
- HAP2 (transcription activator HAP2): null, homozygous diploid, systematic mutation set PMID:23306636
- HFM1 (DNA helicase): null, homozygous diploid, systematic mutation set PMID:23306636
- HUB1 (ubiquitin-like protein HUB1): null, homozygous diploid, systematic mutation set PMID:23306636
- IVY1 (Ivy1p): null, homozygous diploid, systematic mutation set PMID:23306636
- IXR1 (DNA-binding transcription repressor IXR1): null, homozygous diploid, systematic mutation set PMID:23306636
- KEX1 (serine-type carboxypeptidase): null, homozygous diploid, systematic mutation set PMID:23306636
- KRE1 (Kre1p): null, classical genetics PMID:24173451; null, classical genetics, 62.9% increase in the activity of extracellular Bgl1p, as a proxy for increased protein secretion PMID:37100192
- MET12 (methylenetetrahydrofolate reductase (NAD(P)H) MET12): null, homozygous diploid, systematic mutation set PMID:23306636
- MNN10 (alpha-1,6-mannosyltransferase): null, classical genetics PMID:15450190
- MNN11 (alpha-1,6-mannosyltransferase): null, classical genetics PMID:15450190
- MTE1 (Mte1p): null, homozygous diploid, systematic mutation set PMID:23306636
- NVJ3 (Nvj3p): null, homozygous diploid, systematic mutation set PMID:23306636
- OPT2 (Opt2p): null, classical genetics PMID:19767828
- OST5 (dolichyl-diphosphooligosaccharide--protein glycotransferase subunit): null, homozygous diploid, systematic mutation set PMID:23306636
- PIL1 (lipid-binding protein PIL1): null, classical genetics PMID:36712349
- PMP3 (Pmp3p): null, homozygous diploid, systematic mutation set PMID:23306636
- PPM1 (leucine carboxy methyltransferase): null, homozygous diploid, systematic mutation set PMID:23306636
- RKM4 (ribosomal lysine N-methyltransferase): null, homozygous diploid, systematic mutation set PMID:23306636
- RMD6 (Rmd6p): null, homozygous diploid, systematic mutation set PMID:23306636
- RPC19 (DNA-directed RNA polymerase core subunit RPC19): overexpression, classical genetics, >30% increase in the activity of extracellular Bgl1p, as a proxy for increased protein secretion PMID:37100192
- RPL13B (60S ribosomal protein eL13 RPL13B): overexpression, classical genetics, >30% increase in the activity of extracellular Bgl1p, as a proxy for increased protein secretion PMID:37100192
- RPL16A (60S ribosomal protein uL13 RPL16A): overexpression, classical genetics, >30% increase in the activity of extracellular Bgl1p, as a proxy for increased protein secretion PMID:37100192
- RPL7A (60S ribosomal protein uL30 RPL7A): overexpression, classical genetics, >30% increase in the activity of extracellular Bgl1p, as a proxy for increased protein secretion PMID:37100192
- RPL8B (60S ribosomal protein eL8 RPL8B): overexpression, classical genetics, 6.8-fold increase in the activity of extracellular Bgl1p, as a proxy for increased protein secretion PMID:37100192
- RRP1 (Rrp1p): overexpression, classical genetics, >30% increase in the activity of extracellular Bgl1p, as a proxy for increased protein secretion PMID:37100192
- RSC2 (Rsc2p): null, homozygous diploid, systematic mutation set PMID:23306636
- RVS161 (amphiphysin-like protein RVS161): null, classical genetics PMID:36712349
- RVS167 (amphiphysin): null, homozygous diploid, systematic mutation set PMID:23306636
- SEC72 (Sec63 complex subunit SEC72): null, classical genetics, secretion of α-amylase containing the signal peptide from NCW2 is increased > 10-fold relative to th PMID:36478443
- SKI3 (SKI complex subunit tetratricopeptide repeat protein SKI3): null, classical genetics PMID:24173451
- SNT309 (Snt309p): null, homozygous diploid, systematic mutation set PMID:23306636
- SUI3 (translation initiation factor eIF2 subunit beta): overexpression, classical genetics, 1.1-fold increase in the activity of extracellular Bgl1p, as a proxy for increased protein secretion PMID:37100192
- SUR7 (Sur7p): null, classical genetics PMID:36712349
- SUT125 (ncRNA): null, classical genetics PMID:36712349
- SUT126 (ncRNA): null, classical genetics PMID:36712349
- SUT390 (ncRNA): null, classical genetics PMID:36712349
- SUT418 (ncRNA): null, classical genetics PMID:36712349
- SYC1 (cleavage polyadenylation factor subunit SYC1): null, homozygous diploid, systematic mutation set PMID:23306636
- TIF3 (Tif3p): overexpression, classical genetics, 1.7-fold increase in the activity of extracellular Bgl1p, as a proxy for increased protein secretion PMID:37100192
- TRM1 (tRNA (guanine26-N2)-dimethyltransferase): null, homozygous diploid, systematic mutation set PMID:23306636
- TSR2 (Tsr2p): overexpression, classical genetics, >30% increase in the activity of extracellular Bgl1p, as a proxy for increased protein secretion PMID:37100192
- UBR2 (putative ubiquitin-protein ligase UBR2): null, homozygous diploid, systematic mutation set PMID:23306636
- UBX2 (Ubx2p): null, classical genetics, super-secretion of heterologous protein, human growth hormone, and endogenous yeast invertase PMID:12489121
- VIK1 (Vik1p): null, homozygous diploid, systematic mutation set PMID:23306636
- VPS13 (membrane morphogenesis protein VPS13): reduction of function, classical genetics PMID:31943017
- YBL081W (uncharacterized protein): null, homozygous diploid, systematic mutation set PMID:23306636
- YGR054W (translation initiation factor 2A): null, homozygous diploid, systematic mutation set PMID:23306636
- YJL007C (uncharacterized protein): null, homozygous diploid, systematic mutation set PMID:23306636
- YLR232W: null, homozygous diploid, systematic mutation set PMID:23306636
- YNCJ0008W (tRNA-Arg): null, classical genetics PMID:36712349
- YNCN0010C (tRNA-Thr): null, classical genetics PMID:36712349
- YNL179C: null, homozygous diploid, systematic mutation set PMID:23306636
- YPK1 (serine/threonine protein kinase YPK1): null, classical genetics, 182.1% increase in the activity of extracellular Bgl1p, as a proxy for increased protein secretion PMID:37100192
- ZUO1 (zuotin): overexpression, classical genetics, >30% increase in the activity of extracellular Bgl1p, as a proxy for increased protein secretion PMID:37100192

Phenotype: protein secretion: increased
Transport of proteins out of the cell by fusion of a membrane-bounded vesicle containing the proteins by fusion of the vesicle with the plasma membrane.
